neuromuscular junction development (GO:0007528)
Drosophila melanogaster, FlyEnrichr library GO Biological Process GeneRIF Predicted zscore

Set type: genes predicted for the term from their co-expression with genes already linked to it

Genes (83):
18w, Ada2a, AGO1, aPKC, bowl, br, Cap-H2, ci, Cirl, CrebA, Dad, dally, Dark, Dbp80, DCP2, DIP2, disp, Dlish, Dll, drl, ds, ec, EcR, ed, Egfr,
emc, en, Eph, Ephrin, esn, ex, exd, Fas3, fj, fra, ft, fz2, gbb, Gli, grh, hbs, heph, ihog, Inx2, Inx3, kug, mew, mle, msl-2, mth,
mthl5, N, Nipped-A, nkd, Nrg, Nrx-IV, ogre, PlexA, Psi, robo1, robo2, sas, sd, Sema2b, Ser, shg, sinu, Src42A, stan, tara, TBPH, Ten-m, Toll-7, Tollo, trn,
tsh, uif, unc-5, vari, wnd, Wnt5, zfh2, Zyx
